GO term: tRNA (guanosine(9)-N1)-methyltransferase activity
Species: Arabidopsis thaliana
Database: Gene Ontology annotations
Description: Catalysis of the reaction: guanosine9 in tRNA + S-adenosyl-L-methionine = H+ + N1-methylguanosine9 in tRNA + S-adenosyl-L-homocysteine.
Identifier: GO:0052905
Synonyms: tRNA (guanine(9)-N(1))-methyltransferase activity; tRNA (guanosine(9)-N(1))-methyltransferase activity; tRNA (guanosine(9)-N1-)-methyltransferase activity
Parent terms: is a tRNA (guanine) methyltransferase activity
Aspect: molecular function
Evidence codes: IEA electronic annotation

Genes annotated directly (1):
- TRM10: enables, IEA
